Organism: Homo sapiens
Source: Enrichr library Rummagene transcription factors
Set type: gene sets mined from supplementary tables of open-access papers
Resource: https://rummagene.com/

Genes (47):
PKP3 SLC35E1 NUP98 AP1S1 UACA NUP155 DIAPH1 IMPDH2 NUP160 PPP6R3 SUDS3 POLR2H YTHDF2 NMT1 EIF2D SLC12A2 GGNBP2 ZMYND8 DNAJC2 GSTO1 GATD3 ASCC2 ZNF687 WASHC5 HK1
INTS12 MMGT1 COPS8 GOLPH3 CAPZA2 KPNA1 PSMA1 GRIPAP1 EIF3I CKAP5 ORC2 IPO7 ASNS PELO EEF1A2 ARL2 WDHD1 RBBP5 FOXP1 KLC4 ZNF592 PPWD1

Gene list: PMC6365116-aav5590 Table S1.xlsx-E DOT1L spec-Unnamed 2 DOT1L
Study: PMC6365116
